# Bullous pemphigoid

Organism: Homo sapiens
Source: DisGeNET, all sources
Class: Disease or Syndrome

Score 0.3 or more (3):
- HLA-DQB1 (major histocompatibility complex, class II, DQ beta 1)
- HLA-DRB1 (major histocompatibility complex, class II, DR beta 1)
- CXCL8 (C-X-C motif chemokine ligand 8)

Score 0.1 to 0.3 (4):
DST, COL17A1, DPP4, ZAP70

Score below 0.1, mostly text-mined (120):
DSPP, MMP9, IL5, IL17A, IGHE, CCL18, CD274, FOXP3, IL23A, C3, DSG3, HLA-DQA1, IFNA1, IFNA13, IL2RA, IL10, ISG20, MRC1, ABCB1, PLEC, PLG, RNASE2, RNASE3, SELE, SELL,
TGFB1, RBM45, IL31, ADAM10, FAS, AQP3, BCL2, BDNF, CASP3, MS4A1, CD22, CD40, CSF2, CYP2B6, CYP2D6, CD55, TIMM8A, DOCK3, DSG1, DSP, EPHB2, FCGR3A, GLB1, GLP1R, GPT,
NR3C1, HLA-C, HSP90AA1, ICAM1, IFNG, IGHG3, IL1A, IL1B, IL1RN, IL4, IL13, CXCL10, ITGA6, ITGAM, ITGB1, ITGB3, ITGB4, LAD1, CD46, MIF, MMP3, MMP12, MUC1, PEBP1, PDCD1,
PKD1, MED1, PPBP, MAPK1, RAC1, S100A8, S100A9, CCL11, CCL17, CCL22, CXCL5, SELP, SELPLG, SLC5A2, SOAT1, ABCC8, TNF, TXNRD1, VCAM1, VEGFA, HSD17B6, TNFSF12, CD163, CCL26, SEMA4D,
POSTN, IL24, IL17RA, PRPF6, IL17B, C5AR2, DPP7, IL22, TNFRSF12A, KRT20, IL17RB, SEMA6A, IL17RC, ABCC11, TSLP, DPP9, HT, C9orf72, CELIAC2, TNFSF12-TNFSF13

UMLS: C0030805
